Organism: Dictyostelium discoideum
Source: Gene Ontology annotations
Aspect: cellular component
Evidence codes: IBA biological aspect of ancestor

Genes annotated directly: part of, IBA (8):
DDB_G0278819, isy1, DDB_G0274367, xab2, DDB_G0292648, syf2, DDB_G0281599, DDB_G0285233

Further genes annotated to more specific terms (2):
stip-1, stip-2

GO term: post-mRNA release spliceosomal complex
A spliceosomal complex that is formed following the release of the spliced product from the post-spliceosomal complex and contains the excised intron and three snRNPs, either U2 or U12, U5, and either U6 or U6atac.
Identifier: GO:0071014
Parent terms: is a spliceosomal complex
Child terms with annotated genes: U2-type post-mRNA release spliceosomal complex (2)
